Compound: INDAPAMIDE
Species: Homo sapiens
Database: Probes & Drugs

Targets (19):
- ALDH1A1 (aldehyde dehydrogenase 1 family member A1): biochemical pActivity 4.5
- ALOX15 (arachidonate 15-lipoxygenase): biochemical pActivity 5.54
- CA1 (carbonic anhydrase 1): biochemical pActivity 5.0
- CA12 (carbonic anhydrase 12): biochemical pActivity 6.88
- CA13 (carbonic anhydrase 13): biochemical pActivity 7.0
- CA14 (carbonic anhydrase 14): biochemical pActivity 7.2
- CA2 (carbonic anhydrase 2): biochemical pActivity 6.52
- CA3 (carbonic anhydrase 3): biochemical pActivity 4.96
- CA4 (carbonic anhydrase 4): biochemical pActivity 7.11
- CA5A (carbonic anhydrase 5A): biochemical pActivity 6.17
- CA5B (carbonic anhydrase 5B): biochemical pActivity 7.23
- CA6 (carbonic anhydrase 6): biochemical pActivity 6.38
- CA7 (carbonic anhydrase 7): biochemical pActivity 6.6
- CA9 (carbonic anhydrase 9): biochemical pActivity 7.44
- GAA (alpha glucosidase): biochemical pActivity 5.2
- KCNQ1 (potassium voltage-gated channel subfamily Q member 1): blocker
- NAPEPLD (N-acyl phosphatidylethanolamine phospholipase D): binding agent; biochemical pActivity 6.24
- PTGS2 (prostaglandin-endoperoxide synthase 2): biochemical pActivity 5.09
- SLC12A3 (solute carrier family 12 member 3): inhibitor; drug target
